Organism: Homo sapiens
Source: GeneSigDB
Tissue: Lung
Study organism: Human
Platform: affy_HG-Focus
Source paper: PMID 18992152, table41

Genes (35):
- BUB1 (BUB1 mitotic checkpoint serine/threonine kinase)
- BUB1B (BUB1 mitotic checkpoint serine/threonine kinase B)
- CCNA2 (cyclin A2)
- CCNB2 (cyclin B2)
- CDH2 (cadherin 2)
- CDK2 (cyclin dependent kinase 2)
- CDK4 (cyclin dependent kinase 4)
- CELSR3 (cadherin EGF LAG seven-pass G-type receptor 3)
- CENPA (centromere protein A)
- CENPE (centromere protein E)
- CENPF (centromere protein F)
- DEK (DEK proto-oncogene)
- ENC1 (ectodermal-neural cortex 1)
- FANCG (FA complementation group G)
- FYN (FYN proto-oncogene, Src family tyrosine kinase)
- MAD2L1 (mitotic arrest deficient 2 like 1)
- MAGED4 (MAGE family member D4)
- MSH2 (mutS homolog 2)
- MSH6 (mutS homolog 6)
- NCAM1 (neural cell adhesion molecule 1)
- NEK2 (NIMA related kinase 2)
- NRCAM (neuronal cell adhesion molecule)
- PCNA (proliferating cell nuclear antigen)
- PRC1 (protein regulator of cytokinesis 1)
- PTTG1 (PTTG1 regulator of sister chromatid separation, securin)
- RABL2B (RAB, member of RAS oncogene family like 2B)
- RACGAP1 (Rac GTPase activating protein 1)
- RAN (RAN, member RAS oncogene family)
- RANBP1 (RAN binding protein 1)
- RFC3 (replication factor C subunit 3)
- RFC4 (replication factor C subunit 4)
- RFC5 (replication factor C subunit 5)
- STMN1 (stathmin 1)
- TJP3 (tight junction protein 3)
- TPD52 (tumor protein D52)

Signature: Lung_Rohrbeck08_42genes_SCLC
Table 4: Selection of significantly differentially expressed genes in small cell lung cancer focusing on proliferation  oncogenesis and cell adhesion. SCLC = small cell lung cancer  NT = normal lung tissue
